Left-Right Axis Malformations
Homo sapiens, Rat Genome Database disease ontology annotations

Identifier: DOID:9004205
Parent terms: is a visceral heterotaxy
Evidence codes: IAGP association of genotype and phenotype

Genes annotated directly (2):
- ACVR2B (activin A receptor type 2B): IAGP PMID:21864452; IAGP PMID:30622330; IAGP PMID:9916847
- LEFTY2 (left-right determination factor 2): IAGP from ClinVar; IAGP from ClinVar PMID:10053005; IAGP from ClinVar PMID:17576681; 2 more
